Organism: Homo sapiens
Source: Harmonizome dataset COMPARTMENTS Text-mining Protein Localization Evidence Scores
Set type: cellular component
Association: protein-cellular component associations from automated text-mining of biomedical literature
Measurement: association by text-mining

Genes (84):
ITGA2, FN1, TMC6, GP6, MMP1, LAMB2, DDR1, GALNT15, B3GNT6, SEBOX, AK7, ITGB1, CD36, ITGA1, PLCG2, SPSB1, CDH1, PROM1, CD47, VWF, DCN, CD44, SRC, IBSP, MGAM,
PDGFB, MMP14, AKT1, PTK2, CLPS, PEPD, THBS1, MAPK14, SDC2, TGFB1, HGF, CHAD, MMP25, PXN, NOX1, VCL, BMP2, MAPKAPK5, SYK, HSPA8, FBN1, MMP2, BET1, CXCL14, STATH,
CDC42, ITGA2B, CCN3, MMP9, LRPAP1, GPX2, BGLAP, ALPG, ALPP, ALPL, SDC4, GPR176, SPP1, TIMP1, MMP13, RALGDS, PKN1, COL5A1, NPHP1, VCAM1, TIMP4, HSP90AA1, SDC1, ADRB3, MATN1,
PKD1, JUN, ADIPOR2, PTPA, PAK1, DDR2, SPARC, SH3BP5, CNTN1

Gene list: integrin alpha2-beta1 complex
An integrin complex that comprises one alpha2 subunit and one beta1 subunit. (Gene Ontology, GO_0034666)
